Organism: Mus musculus
Source: miEAA, GO Annotations indirect mature

microRNAs (3):
mmu-miR-29c-3p, mmu-miR-29b-3p, mmu-miR-29a-3p

microRNA set: SREBP-SCAP complex (GO:0032936)
